Organism: Homo sapiens
Source: Enrichr library lncHUB lncRNA Co-Expression
Set type: genes whose expression correlates most with the named gene across public RNA-seq samples
Resource: https://amp.pharm.mssm.edu/lnchub/

Genes (100):
ADAM11, ADGRB2, ADGRL1, ALX4, ARHGEF40, B4GALNT4, BEX3, BOC, C1orf216, C1QTNF2, C2CD4C, CA11, CACNA1G, CCDC102A, CFAP44, CHST10, CILP2, CNPY4, CNTNAP1, COL13A1, COL16A1, COL26A1, COL8A2, COLEC12, CPT1C,
CPXM1, CRHR1, DACT1, DACT3, DCHS1, DLG4, DLX4, EBF3, EDNRA, EFNB3, EID2B, EMILIN3, FBXO24, FKBP7, FZD2, GLT8D2, GP1BB, GPSM1, GPX7, HDGFL2, HMGCLL1, HMX1, IL11RA, KIF7, LINC02210-CRHR1,
LIX1L, MAFA, MAGED1, MAGED4, MAGED4B, MEIS3, MEOX2, MEX3B, MFAP2, MFAP4, MRC2, NFATC4, NKD2, NKX3-2, OLFML3, OPRL1, P3H3, PCDHB7, PCOLCE, PRKAR1B, PRR3, PTGDS, RASL11B, RBFOX2, SCARF2,
SCN2B, SCX, SEMA6C, SEPTIN5, SH3RF3, SIX1, SMARCD3, SMO, SORCS2, TBKBP1, TBX18, TMEM119, TMEM121, TMEM240, TRIL, TRO, TWIST1, TWIST2, VSTM2B, ZFHX4, ZFTA, ZIC1, ZNF521, ZNF843, ZNF853

Set: CACNA1G-AS1
